# Myc (Myc proto-oncogene, bHLH transcription factor) (part 1 of 7)

Organism: Mus musculus
Source: UniBind robust binding sites
Method: ChIP-seq peaks with a well-placed motif match, within 1000 bases of a transcription start site; from most of the collection's experiments

Genes with a site, most supported first (18509):
Snhg15, Snora9, Ran, Supv3l1, 4930507D05Rik, Larp1, Rpp38, 1700113A16Rik, 1600020E01Rik, Cops7a, ENSMUSG00000065765, Ubfd1, Ears2, Morf4l2, Nucleolin, ENSMUSG00000073627, Xpot, Odad4, Saysd1, Kctd9, Cdca2, Hspa9, Ino80, Gar1, Adh5,
Trmo, Uspl1, Mm2pr, Ybx3, U2af2, Gm45133, Mcph1, Dctd, Taf5l, Ube3d, Rpsa, Gm24044, BC065397, Mthfd1l, Ddx21, Gm47257, Klf16, Npm1, Gid4, Atpaf2, Mrm1, Nme2, Timm9, 2700049A03Rik, Ankrd28,
Pvt1, ENSMUSG00000098998, Riok2, Gm53028, Wdr4, Gm50103, Hsf2bp, Wdr43, ENSMUSG00000117637, Rnmt, Mims1, Aldh18a1, Ddx31, Gtf3c4, Hdgf, Ampd2, Sdf4, B3galt6, Fam185a, Ccdc146, Gtf2ird2, Eif4h, Pcbp1, Fbl, ENSMUSG00000109015,
Hnrnpl, Gm44702, Gm15545, Prmt1, Tma16, Cox5a, Hspd1, Hspe1, Ppp1r15b, Gm26616, Smyd2, Slc19a1, Ptbp1, E130317F20Rik, Dazap1, Mbd3, Cct2, Pemt, Mybbp1a, Aatf, Nme1, Nme1-nme2, Usp36, Fasn, Ercc6l2,
Srd5a1, Nsun2, Riox2, Vars1, Birc6, Gm27042, Nolc1, Set, Snx5, Mgme1, Ciart, Ipo13, Srm, Noc2l, Rfc1, Mat2a, Particl, ENSMUSG00000042087, Prmt3, Tfdp1, Ifrd2, Gm16343, Rpl14, Rrs1, Nop58,
Cyp20a1, Eprs1, Cand1, Pa2g4, Nhp2, Eif4a1, Dhrs13, Dhrs13os, Nle1, Phospho1, G6pc3, Arhgdia, ENSMUSG00000102881, Aspscr1, Zbtb35, Ercc6, Pibf1, Dis3, Mir17hg, Tars1, Ubr5, Gm49312, Eif4b, Alg3, Eef1akmt4,
Eef1ece2, Eif4g1, Tfrc, Rrp1b, Lsm2, ENSMUSG00000073415, Slc29a1, Mllt1, Clpp, Srsf7, Ttc39d, Thada, Snrpd1, Ppp1r14b, Nr4a2, Cdca7, Polr1b, Nop56, Aurka, Cstf1, Tmem131l, Tmem268, Hnrnpr, Lap3, Rpl5,
Gtpbp6, Rplp0, Eif3b, Aimp2, ENSMUSG00000079109, Rpl21, Brca2, Kdm3a, Sae1, Ldha, Ilf3, Rexo2, Imp3, Scap, Dkc1, Atic, Ddx18, Gtf3c6, ENSMUSG00000065870, Snord3a, Metap2, Kics2, Eef1akmt3, Mettl1, Ewsr1,
Rhbdd3, Tbrg4, Nudcd2, Hmmr, Tmem11, Myo19, Pigw, Kpnb1, Laptm4a, Odc1, Bzw2, Ankmy2, Eef1e1, Nup153, Cenpp, Nol8, Iars1, Tent4a, Cdk7, Snx18, Nr1d2, Mapk8, Kpna3, Rida, Pop1,
Pla2g6, ENSMUSG00000052414, Atf7, Gspt1, Usp16, Cfap298, ENSMUSG00000116607, Gm17382, Lrrc73, Spdyaos, Epc1, Mir1893, Gm28529, Ss18, Tcerg1, Seh1l, Gm26910, Rcl1, Wdr5, Nat10, Tmem230, Kat14, Pet117, Fnip2, 4930589L23Rik,
Slc16a1, Ccne2, Zcchc7, Mrto4, Emc1, Pus7, Cad, Sdad1, Septin11, Gm43173, Pitpnb, ENSMUSG00000099219, Gm27680, Naa25, ENSMUSG00000097321, Smyd5, Trim28, Ccdc9, Calm3, Bckdha, Exosc5, Abhd17c, Clns1a, Rsf1os2, Ipo7,
Bcl7c, Mir762, Ptdss2, Mrpl23, Anapc10, Abce1, Chtf8, Slc7a5, Tomm20, Birc2, Dpagt1, Adpgk, Eef1a1, Smarcc1, Naa10, Gm31812, Lrrfip1, Pou2f1, Gm26665, ENSMUSG00000053925, Utp25, Ccar1, Polr3b, ENSMUSG00000097309, Pes1,
Thg1l, Hnrnpab, Pfas, Lig3, Gm11423, Rsad1, Cdk5rap3, D030028A08Rik, Snora21, Rpl23, Wipf2, Dnajc27, Ywhaq, Gm4419, Ifrd1, Gm7008, Mir1938, Wdr89, Papola, Yy1, Gm34220, Trmt61a, Sfxn1, Rnf44, Nek4,
Osgep, Apex1, Polr3d, Mir320, Eef1d, Tigd5, Gm49437, ENSMUSG00000116506, Hnrnpa1, Telo2, Hsp90ab1, Abcc10, Dnph1, Ptprs, Taf4b, Sil1, Gm50149, Diaph1, Tmed7, Eif1a, Tcof1, Rbm14, Gm21992, Eif1ad, Banf1,
Ehd1, Gm14963, Atl3, Mrpl43, Twnk, Pfkfb3, Dtwd1, Fam227b, Slc20a1, Gm56350, Sox12, Adnp, Rae1, Cct3, Tsacc, Cks1b, Shc1, Prpf3, Gm26594, Wars2, Ube2d3, 4930539J05Rik, Tomm5, Khdrbs1, Rcc1,
Acap3, Pusl1, Napepld, Snora26, Dancr, Gm43416, Ppat, Paics, 5430416N02Rik, ENSMUSG00000098711, ENSMUSG00000098793, Gm42690, Pus1, Snrnp35, Slc12a9, Ap4m1, Mcm7, Chlsn, Mafk, Snx8, Hmgb1, Impdh1, Pals2, Suclg2, Nop2,
Sinhcaf, Rps9, Tmem238, Rps19, Snrpa, Actmap, Gm26920, Zfp566, Gm12758, ENSMUSG00000086526, 1700028J19Rik, 2410002F23Rik, Gm28496, Akt1s1, Tbc1d17, Mir707, Bax, Grwd1, ENSMUSG00000110020, Anapc15, Polr3e, Srcap, Fus, Plekha1, ENSMUSG00000086108,
Armc6, Sugp2, Ppan, Qtrt1, Gm16853, Ube2q2, Cdv3, Zfp451, Dars1, Ivns1abp, ENSMUSG00000100954, Ltv1, Cited2, Trappc10, Utp20, Ccdc59, Mettl25, Rnf145, Shmt1, Trp53, Eif5a, Med11, Gm12319, Cluh, Dbil5,
Gemin4, Srsf1, Gm11508, ENSMUSG00000085578, 4833417C18Rik, Arsg, Galk1, Trim65, Srsf2, P4hb, Mia2, Fbxo33, Arf6, ENSMUSG00000052673, Ppm1a, Fntb, Gtf2a1, Cdca7l, Heatr1, Mrpl36, Wdr41, Mapk1ip1l, ENSMUSG00000114977, Xpo7, Tdrd3,
Otulin, Trib1, Hsf1, Bop1, Pim3, Slc61a1, Atp5mc2, Pmm2, Tmem186, Yars2, Ccdc116, Ydjc, Hspbap1, Poglut1, Rmp64, Hemk2, Cct8, B130034C11Rik, Wtap, Hagh, Fahd1, Jpt2, Ube2i, Ehmt2, Abcf1,
Zfp36l2, Me2, Macrod1, Psat1, Avpi1, Gm37975, Zdhhc12, Ntmt1, Lrsam1, Rpl12, Rpl35, Fnbp4, Dph6, Gm13972, Serf2, Zc3h8, Zfp341, ENSMUSG00000097602, Top1, Tcea2, Jade1, Ubqln4, Lamtor2, Dnajb4, Fubp1,
Zzz3, Ybx1, Taf12, Cdc42, Fosl2, Lcorl, ENSMUSG00000105459, Nudt9, Gm43545, Anapc5, Tmem120b, Abhd11, Gm43372, Cdk8, Pdia4, Znrf2, Hk2, Isy1, Chchd4, Hnrnpf, Rad52, ENSMUSG00000097831, Itfg2, ENSMUSG00000085355, Rps5,
Arhgap35, Nomo1, Fancf, Aen, Rpl27a, Snora3, Wee1, Zbed5-ps, Tial1, Gm32816, Rplp2, Agpat5, Smim19, Slc20a2, Ddhd2, Gm17484, Naf1, Slc10a7, Rbmxl1, Taf1c, Aprt, Bkgd, Taf1d, Fdx2, Gm49373,
Rps25, Trappc4, Usp28, Pkm, Myo5a, Irak1bp1, Snhg5, Stt3b, Cmc1, Gm17399, Rbm3, Rbm3os, Eif2s3x, Jpx, ENSMUSG00000099189, Gls, Gm27184, Tmem185b, Alyref2, ENSMUSG00000091993, ENSMUSG00000094668, Igsf9, Ints7, Dtl, Hnrnph3,
Pbld2, Apba3, Mrpl54, Pwp1, Snrpf, 4933408J17Rik, Nap1l1, Shmt2, Ppia, Tmem17, Rps27a, Clhc1, Canx, Rai1, Snord49b, Snord49a, 2410006H16Rik, Nol11, Slc16a6, Snhg16, Snord1c, Pycr1, Qtgal, Ccdc88c, Hsp90aa1,
Eif5, Tasor2, Gtpbp4, Secisbp2, Bap1, Phf7, Cct5, Atpsckmt, Utp23, Ndrg1, ENSMUSG00000091412, Chrac1, Puf60, Snu13, Mir688, Hapstr1, Rsl1d1, 2610020C07Rik, Slc25a1, Fam162a, Mix23, Capn15, 1700022N22Rik, Kifc5b, Akap8,
Wiz, Gnl1, Prr3, Supt3, Gm20517, Bysl, Med20, Esco1, Wdr36, Poli, Naa12, Txnl4a, Pola2, Esrra, Prpf19, 2410080I02Rik, Pgam1, Pprc1, Fhip2a, B230217O12Rik, Nup188, Dolk, Dcaf17, Mettl8, P2rx3,
Ssrp1, Zc3h6, Gm10762, Mcm8, Trmt6, Asxl1, 2500004C02Rik, Ncoa5, Zgpat, Arfrp1, Ube2q1, 4632404H12Rik, Csde1, Srsf11, Ndufaf4, Rad23b, Rps8, Gm26330, Snord55, Ebna1bp2, Cfap57, Trit1, Gm9768, Atad3a, Atad3aos,
Psmc2, Dnajc2, Rnf4, D5Ertd579e, Zbtb49, Lyar, Polr2b, Noa1, P2rx4, Kmt5a, Gtf3a, Hilpda, Ccdc126, Kcmf1, Ruvbl1, Ube2s, Crebzf, Alg8, Thap12, ENSMUSG00000086477, Rbbp6, ENSMUSG00000108452, Ankrd10, Mir7238, Ppp2cb,
Ufsp2, Cfap96, Zfp869, Crtc1, Lsm4, Cherp, Farsa, Rnaseh2a, Tent4b, Cmtr2, Mre11a, Ankrd49, Cep295, Smarca4, Hspa8, Rplp1, Rpl4, Zwilch, Mapk6, Impdh2, Slc25a5, Pnkd, Farsb, Wdfy1, Kdsr,
Mettl13, ENSMUSG00000102234, ENSMUSG00000097261, Fbxo30, ENSMUSG00000097007, Hdac2, Rpf2, Tfam, Sf3a2, Plekhj1, Txnrd1, Nopchap1, Ddx56, Gemin5, Pigl, Ncor1, Senp3, Tnfsf13os, Pelp1, C1qbp, Tsr1, Rpl23a, ENSMUSG00000065676, Trim37, Gm11491,
ENSMUSG00000099291, ENSMUSG00000104856, Stat3, Mettl2, Mrpl12, Gm22748, Klf11, Vcpkmt, Fars2, Lyrm4, Clptm1l, Rps23, Mtx3, Ap3m1, Adk, Tkt, Pbrm1, Gnl3, Slc25a32, Dcaf13, Txn2, Xrcc6, Desi1, Rrp7a, Ranbp1,
Trmt2a, Polr2h, Il1rap, Zbtb11, Trmt10c, Cmss1, Rps2, Snora64, Snora78, ENSMUSG00000090101, Bnip1, Itpr3, Kifc1, Brd2, Foxp4, Dus3l, Wdr55, Dym, Fbxo15, Timm21, Cfl1, Slc3a2, Tkfc, Pdcd11, Atp5mk,
Eif3a, Pdss1, ENSMUSG00000069136, Pkn3, Spout1, Lrrc8a, ENSMUSG00000100747, Fbxw2, Pdk1, Eif3j1, ENSMUSG00000104603, Fkbp1a, ENSMUSG00000087433, Trpc4ap, Fitm2, ENSMUSG00000053353, Rbm38, Pgrmc2, Elf2, Rnf13, Golim4, Ppid, Mnd1, Gpatch4, Atp1a1,
Eif4e, Kti12, Ctps1, Rragc, Gm12905, A430005L14Rik, Snhg26, Fbxl5, Gm43182, Qdpr, Utp3, Hnrnpdl, Coq2, Mlxip, Gm15747, Bcl7b, Pom121, Ywhag, Pds5b, Asns, Akr1b1, Cnot4, Gars1, Pole4, C87436,
Tmem43, Trnt1, Strap, Zfp428, Zfp146, Gm5113, ENSMUSG00000097509, Uri1, Selenos, Gm45081, Rps15a, Taok2, Zfp771, Pgghg, Deaf1, Clcn3, Uba52, Mri1, Slc7a6, Nob1, Zfp1, Arv1, Ttc13, Kbtbd3, Aasdhppt,
Smco4, Ddx25, Sltm, Zfp280d, Gm27253, 4933433G15Rik, Snx14, Syncrip, U2surp, Gm28424, Stag1, Msl2, Ppp2r3d, Uba1, ENSMUSG00000015290, Mbtps2, Rpl7, Wdr75, Wdr12, Elk4, Rabif, Bend3, Ppa1, Pfkl, Rnf126,
Ube2n, Llph, ENSMUSG00000112237, Trappc2b, Alkbh5, Tmem97, Suz12, Akap1, Atp5mc1, Dcakd, Jmjd6, Mettl23, Ogfod3, Hexd, Pfn4, Fam228b, Ttc32, Bcap29, Nampt, Erh, Slc39a9, Higd2a, Nop16, Polr3g, Mblac2,
Slc30a5, Dimt1, Gnpnat1, Zfp219, Gm49086, Prmt5, Ppp1r3e, Rcbtb1, Uchl3, Ago2, Tef, Polr3h, Ccdc134, Nup50, Zbed4, Sco2, Rrn3, Yeats2, Eif4a2, Dlg1, Tomm70a, Hlcs, Ezr, Srrm2, Abca3,
Abca17, Mcrip2, Rpl10a, Gm49889, Ddx39b, Gm22589, Thoc1, Rnf138, Dtwd2, Gm16283, Naa40, Gsto1, Qsox2, Pomt1, ENSMUSG00000086216, Metap1d, Shc4, Eid1, Adissp, ENSMUSG00000087405, Entpd6, Snhg17, Srsf6, Oser1, ENSMUSG00000099632,
Zfp639, Serp1, Eif2a, Mir8120, Nmd3, Bola1, Extl2, Slc30a7, Metap1, Rps20, Gm24016, Sigmar1, Tex10, Btf3l4, Mknk1, Nfyc, Sfpq, Txlna, Ptp4a2, Ythdf2, Med18, Maco1, Hspg2, ENSMUSG00000048406, Tardbp,
Nadk, Krit1, Ankib1, Ube3c, Slc5a6, Atraid, Gm43852, Prr14l, Dhx15, 9230114K14Rik, Aasdh, Enoph1, Ep400, Gm15559, Ung, Ddx54, Rita1, Mapkapk5, Adam1a, Gm42878, Psph, Por, Fam3c, Snd1, Ggct,
Smarcad1, Mthfd2, Gm43890, Rpn1, Slc25a26, Gt(ROSA)26Sor, Polr1g, Rpl13a, Chsy1, Dgat2, Lipt2, Pgm2l1, Gm34821, Sgf29, 2510046G10Rik, Dctpp1, Fgfr2, Ctbp2, Glrx3, Tmem80, Tspan4, Map2k7, Gm49320, Prag1, ENSMUSG00000045746,
Gatad2a, Kxd1, Pgls, Prdx2, Thsd8, Crnde, Nup93, Utp4, Derpc, Cfdp1, Klhdc4, ENSMUSG00000077421, Fsaf1, Gnpat, Pde4a, Pus3, Usp2, Hyou1, ENSMUSG00000111088, Psma4, AY074887, Ppib, 9330159M07Rik, Gm26611, Dnajc13,
Rassf1, Map4, Exosc7, Zdhhc3, Pgk1, Mrpl15, Ptp4a1, Rev1, Tmem169, Pecr, Xrcc5, Ing5, Vps4b, Gm22489, Sft2d2, Ahctf1, ENSMUSG00000073486, Parp1, Degs1, Rrp15, ENSMUSG00000097784, Bclaf1, ENSMUSG00000069713, Trmt11, Pdxk,
Adat3, Scamp4, BC025920, Tsfm, Ptges3, Nf2, Urgcp, Ube2d-ps, Tns3, Rad50, Hint1, Drg2, Elac2, Med31, 4930563E22Rik, Dph1, Dhrs11, 4930502E09Rik, Mbtd1, Nfe2l1, Smarce1, Ddx42, Ccdc47, Sumo2, Tmc6,
Rab10os, Mthfd1, Gm47525, Zbtb25, Max, Psen1, Syne3, H2bc12, H2ac12, ENSMUSG00000104608, Ddx41, ENSMUSG00000114633, Hnrnpa0, Cetn3, ENSMUSG00000097793, Btf3, Gm9828, Mrpl52, Ipo4, Ints6, Cln5, Tm9sf2, ENSMUSG00000085615, Mtdh, 9130401M01Rik,
Pycr3, Zfp623, Hgh1, Rangap1, Fkbp11, ENSMUSG00000116223, Tuba1b, Nubp1, Btg3, D16Ertd472e, Qki, Pdcd2, Atp6v0e, Fkbp5, Slc35b2, Cnpy3, Ticam1, ENSMUSG00000073374, Snhg4, Matr3, 1810055G02Rik, Gm36608, Gm25855, Gm25894, ENSMUSG00000108414,
Smarca2, Uhrf2, Btaf1, Smndc1, ENSMUSG00000117768, Nmt2, Cdnf, Msantd7, Hspa14, Snora17, Snhg7os, Fpgs, Psmd5, Nek6, Mga, Mtln, Xrn2, Zfp1001, Phf20, Ube2c, ENSMUSG00000086453, Slc9a8, Gnas, Atp5f1e, Fxr1,
Gm43077, Dcun1d1, ENSMUSG00000085655, Afg2a, Nudt6, ENSMUSG00000103843, Naa15, Mettl25b, Isg20l2, Mex3a, Man1a2, Nras, Wdr77, Atp5pb, Gm42890, Dph5, A930005H10Rik, Larp7, Zgrf1, Rabggtb, ENSMUSG00000065463, Gm43400, Ubap2, Vcp, Tbc1d2,
Cc2d1b, Gm12743, Zmym6, Zfp593, ENSMUSG00000059291, Nol9, Tas1r1, Rpl22, Gnb1, Abcb1b, Gm5106, ENSMUSG00000105987, Gm26608, Insig1, Lias, Rpl9, Sec31a, Lrrc8b, Mlec, Atp2a2, Mepce, Brat1, Cep41, Nup205, Kbtbd2,
ENSMUSG00000108080, Tet3, Thumpd3, Gm43868, Tatdn2, Mrpl51, Ncapd2, Smg9, Timm50, Zfp507, E130304I02Rik, Mphosph10, Mcee, Wdr73, Eef2k, Edrf1, Nr2c2ap, Pik3r2, ENSMUSG00000100691, Rpl18a, Colgalt1, Rab8a, Gm16091, Slc35e1, ENSMUSG00000097000,
Gm15890, Got2, Pdf, Cog8, Nip7, Map1lc3b, Piezo1, Tarbp1, Tmem123, Icam5, Mir1900, Gm47079, Cul5, Gm16124, Rsl24d1, Parp3, Rrp9, Cmtm7, Tmem70, Eef1b2, Ndufs1, ENSMUSG00000098850, Fastkd2, Mdh1b, Dyrk3,
Ddx59, 9230116N13Rik, Gm22357, Suco, Aldh9a1, Tagln2, Nvl, Cnih4, Ahi1, Snrpd3, Gucd1, Sumo3, Gm49325, Sppl2b, Eef2, Prdm4, Csrp2, Mat2b, Tvp23b, Glod4, Mrm3, Poldip2, Vma12, Psme3, Kansl1,
Jpt1, Alyref, Anapc11, Asxl2, 1110002L01Rik, Sptssa, Mipol1, Prps1l3, Plekhg3, Mir5135, Atp6v1d, Eif2s1, Pitrm1, B3galnt2, Cdyl, Tbc1d7, ENSMUSG00000097375, Mxd3, Hnrnpk, Rmi1, Fastkd3, Mtrr, Ankra2, Utp15, Anxa7,
Sec24c, Ppif, Supt16, ENSMUSG00000097533, Xpo4, Rnaseh2b, Akap11, Fbxl3, Gpr180, Wdr70, Pabpc1, Mtbp, Mrpl13, Atad2, St3gal1, Cpsf1, C030006K11Rik, Foxred2, Gm17597, Scaf11, Cers5, Alg1, Rmi2, Abcc5, Senp2,
Ncbp2, Ncbp2as2, Zfp148, Cox17, ENSMUSG00000095464, Sod1, Tbl3, Srpk1, Srsf3, Gm16196, Ndufa7, Rps28, 1110038B12Rik, Gm25744, Vegfa, Mrps18a, Pex39, Sh3gl1, Uhrf1, Lonp1, Memo1, Srfbp1, Rpl17, Snord58b, Smad2,
Hdhd2, Rela, Sf1, Prdx5, Trmt112, Wdr74, Tut1, Stambpl1, Sephs1, Exosc2, Ptges2, Nr6a1, Ola1, Zc3h15, Spred1, Vps16, Pced1a, Snai1, E2f5, Tbl1xr1, Rpl22l1, ENSMUSG00000103827, Ccnl1, Gm37305, Rps3a1,
Gm37933, Rfx5, Gdap2, Wdr3, Prmt6, ENSMUSG00000105509, Znhit6, Asph, Pdp1, 1700123M08Rik, Rars2, Orc3, Alad, Prdx1, Eif2b3, Trnau1ap, Arid1a, Stmn1, ENSMUSG00000092812, Srrm1, ENSMUSG00000066178, Gtpbp10, Prkag2, Rbm33, Rbks,
Babam2, Uso1, 2010109A12Rik, Ccni, Mrpl1, Btbd8, Ccdc18, Tmed5, Dr1, Dhx37, Cct6a, Chchd2l2, Slc7a1, Agk, Ezh2, Cct7, Pradc1, Timcc, Xpc, Lsm3, Rpl32, Snora7a, Zfp444, Zfp446, Dmac2,
2610021A01Rik, Snrnp70, Gys1, Ruvbl2, Cib1, Gdpgp1, Rccd1, Mrpl17, Xpo6, Sephs2, Gm44729, Upf3a, Gm21769, Sap30, Eps15l1, Gm45779, Dhps, Dnaja2, Atp6v0d1, ENSMUSG00000104168, Kars1, Terf2ip, 2310022B05Rik, Cwf19l2, Keap1,
Kri1, Zbtb44, Tbrg1, Pts, Gm47077, Prmt2ip, Dpp8, Gclc, Gm37563, Qrich1, Nme6, ENSMUSG00000070282, Slc10a3, Lactb2, Rpl31, Capn10, Macir, Gm53038, Nifk, Camsap2, Dusp12, Gm26620, Cox20, ENSMUSG00000086350, Taf1a,
Cr1l, Rwdd1, Atg5, Ascc3, Ranbp2, Cabin1, Mif, Bsg, Ap3d1, Zfr2, Cry1, Tbc1d15, Mirlet7i, Rps26, Cd63, Patz1, Pold2, Fignl1, Pno1, Dnaaf10, Sertad2, Clint1, Uqcrq, Dhrs7b, Lyrm9,
Tefm, Appbp2, Appbp2os, Msi2, C030037D09Rik, Utp18, Nr1d1, Eif1, Kat2a, Atxn7l3, Tanc2, Ftsj3, Psmc5, Rpl38, Nup85, Tnrc6c, Pum2, Dnajb9, Mir5627, L2hgdh, Dmac2l, Zbtb1, Slirp, ENSMUSG00000079036, ENSMUSG00000103898,
Gdi2, Idi1, Gm48574, Yae1d1, Gm48778, Psmg4, Cks2, Simc1, Trip13, Brd9, ENSMUSG00000089940, Nln, Sgtb, Rpp14, Comtd1, A430057M04Rik, Wapl, ENSMUSG00000115007, Sap18, Mir3077, Pinx1, Slc39a14, ENSMUSG00000093387, Scrib, Nol12,
Polr2f, 1700088E04Rik, Atf4, Siral2, Ddx23, Spats2, Eef2kmt, Parn, Tra2b, Pdia5, Qtrt2, Ccdc191, Vps26c, Zbtb21, Eci1, Noxo1, Gfer, Uqcc4, Lmf1, Dusp1, Crebrf, Polh, Xpo5, Taf8, Fam98a,
Mcfd2, Nr3c1, Gm23301, Haus1, Pcx, Rce1, Rbm4, Ccdc86, Klf9, Minpp1, Gm54639, Rrp12, Slc25a28, BC037704, Pnpla7, Mrpl41, Vav2, BC005624, Usp20, Nup214, Spata5l1, Ddrgk1, Crls1, Tm9sf4, Rpn2,
Mroh8, Ddx27, Slc33a1, Msto1, Jtb, Cdc42se1, Mllt11, Rprd2, Notch2, Ap1ar, Gm43653, Ints12, Gstcd, Trmt10a, Mttp, ENSMUSG00000092724, Elp1, Abitram, Rnf220, Yrdc, 1110065P20Rik, Yars1, S100pbp, Rcc2, Klhl21,
Mrpl20, 5031425E22Rik, Tnip2, Srp72, Cox18, Rfc5, ENSMUSG00000086075, Rbm19, Pdap1, Bud31, Snx10, Hibadh, Rpia, Rybp, Zfp384, Lockd, Med21, Selenow, Cic, Rps16, ENSMUSG00000077711, Ube3a, Lrrc51, Thumpd1, Aldoa,
9430038I01Rik, Mtg1, Cul4a, Pcid2, Champ1, Mak16, Ssbp4, Med26, Otud4, Mt2, Herpud1, Pdp2, Slc7a6os, Prmt7, Zc3h18, Exoc8, Ntpcr, ENSMUSG00000074256, Tle3, Phip, Dusp7, Acy1, Abhd14b, Abhd14a, Glb1,
Tmppe, Gorasp1, Ttc21a, Nktr, Tbc1d25, Nkrf, Tram1, Unc50, Coa5, Mrpl30, Mitd1, Sf3b1, Satb2, Atg16l1, Glul, Teddm2, Mir8114, ENSMUSG00000049881, Rasal2, Slc19a2, Tmco1, Tfb2m, Cnst, Pycr2, Rab3gap2,
Hbs1l, Rps12, Gm23130, Rev3l, Prep, Reep3, Specc1l, Gm25794, Mex3d, Pip5k1c, 1810014B01Rik, Hsp90b1, ENSMUSG00000092686, Ttc41, Mrpl42, Cnpy2, Zfp62, Vdac1, G3bp1, Iba57, Zswim7, Ttc19, Per1, Rabep1, Dhx33,
Tlcd1, Heatr6, Rnft1, ENSMUSG00000098943, ENSMUSG00000105025, Luc7l3, Pnpo, Polg2, Slc39a11, Mafg, Wdr45b, Dus4l, Cog5, 9330151L19Rik, Gm49383, ENSMUSG00000082396, Gadd45g, Rad17, ENSMUSG00000052293, ENSMUSG00000078941, Haus4, Mtmr6, Gpalpp1, Nufip1, Tsc22d1,
Abcc4, Ipo5, Drosha, 6030458C11Rik, Dap, Klf10, Atp6v1c1, Eif3e, Plec, Adck5, Sun2, Gm49442, Espl1, Gm49479, Nmral1, Mettl22, Sdf2l1, Comt, Txnrd2, Rubcn, ENSMUSG00000086324, Adprh, ENSMUSG00000097576, Naa50, Scaf4,
Paxbp1, 4931406G06Rik, Sod2, Gm50433, Luc7l, Rps10, ENSMUSG00000087387, Gm49804, Pfdn6, Wdr46, H2-DMa, Mdc1, Cd2ap, Mydgf, Safb2, Safb, ENSMUSG00000097282, Tgif1, Lrpprc, Rab18, Usp14, Osbpl1a, Brd8, Kif20a, Ppargc1b,
Prelid3a, Mex3c, Tesmin, ENSMUSG00000024869, Nudt8, 4833408A19Rik, Sac3d1, Uqcc3, Snora57, 1810009A15Rik, Mir5136, Gm49416, Ddb1, Tmem132a, Patl1, Pum3, Fra10ac1, Npm3, Gm15491, Dnajc1, Wdr38, ENSMUSG00000085755, Ssb, Slc12a6, Trpm7,
Gm14104, Dtd1, Raly, Dlgap4, Zfp335, Gm14321, 4930593A02Rik, St7l, Capza1, Rap1gds1, Ccdc107, Rmrp, Zfp189, Mrpl50, Ccdc171, Focad, Faf1, Mast2, Gm37817, Utp11, Snora16a, Snhg12, ENSMUSG00000105911, Ahdc1, Ubr4,
Prdm2, Exosc10, Slc25a33, Fndc10, Cdk6, Cyp51, Abcf2, Rheb, Paxip1, Fam53a, ENSMUSG00000097271, Fam193a, Slc75a1, Nop14, Grk4, Tmem33, Gm40314, Nup54, Tpst2, Tmed2, Ddx55, Gtf2i, Tbl2, Polr2j, Get4,
Polr1d, Mrps33, Nt5c3, Vmn1r4, Suclg1, Slc6a6, Shq1, Tsen2, Raf1, ENSMUSG00000107994, Gapdh, ENSMUSG00000056771, H2aj, Aebp2, Gemin7, Zfp94, Ltbp4, Dyrk1b, Dpf1, Tmem147, Tmem147os, Atf5, ENSMUSG00000074141, Nup62, Klf13,
Gm44686, Xntrpc, Rnf121, Xndc1, Rrp8, Ilk, ENSMUSG00000053081, Usp31, Maz, Stx4a, Zfp696, Mcmbp, Lhpp, Slc25a22, Kcnq1ot1, 2610005L07Rik, Lrp2bp, Ankrd37, Ing2, ENSMUSG00000074357, Galnt7, Ell, Map1s, Noazfp, Nfix,
Gm45774, Cfap20, Setd6, Adat1, Gcsh, Tsnax, Irf2bp2, Itgb1, Cep57, Herpud2, Gm29642, Arih1, Hexa, Smad3, Usp4, Crtap, Tmem42, Gm9856, Gm49323, Bag2, Lipt1, Coq10b, ENSMUSG00000103030, Ttll4, Actr3,
Mcm6, Rgs2, Iars2, Gm37785, Sesn1, Serinc1, Polr2e, Cirbp, Thop1, Dohh, Rassf3, Cdk4, Spryd4, Cs, Esyt1, Gm29585, Ccm2, Gm24000, Cep68, ENSMUSG00000085665, Sec24a, Top3a, Smcr8, Ubb, ENSMUSG00000087120,
Polr2a, Arrb2, Slc43a2, Dhx40, Coil, Phb1, Epop, Gm12359, Casc3, Snord104, Gm22711, ENSMUSG00000105884, Nat9, Slc38a12, Nt5c, Birc5, Ccdc40, Tbc1d16, Gaa, Wdcp, Prorp, Rps29, ENSMUSG00000099021, ENSMUSG00000105788, ENSMUSG00000106279,
Gphn, Gm48226, Gm10433, Gm48296, Wars1, Wdr25, Asb13, Net1, Trim27, Txndc5, Pak1ip1, A730081D07Rik, Zfp457, Ccnh, ENSMUSG00000042590, Gpbp1, Kat6b, Mettl6, Gmfb, Naa30, Pck2, Gmpr2, Nedd8, Nup58, Rcbtb2,
Bora, Mzt1, Ggact, 4930594M22Rik, Nup155, Sub1, Zfp706, Gm26766, Eny2, Nudcd1, Deptor, Zhx2, Cyrib, Zfat, Them6, Cenpm, Pus7l, Irak4, Nagpa, Mir1945, Abcc1, Setd4, Chaf1b, Zfp213, Tbc1d24,
E4f1, Arhgdig, U2af1, Hnrnpm, Tnfrsf21, Gtpbp2, Polr1c, Yipf3, Vapa, Ddx11, Calm2, Ccny, Slc12a2, Slc26a2, Psmg2, Cep76, Atp5f1a, Slc66a2, Ctdp1, Rbm4b, ENSMUSG00000079467, Rps6ka4, Sgms1, Pcgf5, Zfp518a,
Mir8092, Frat2, Slf2, Mllt10, Otud1, Nelfb, Tmem250, Mrps2, Tor1b, Rbm43, Timm10, ENSMUSG00000091037, Slc35c1, Rcn1, ENSMUSG00000096764, Katnbl1, Dstn, Nsfl1c, Pdrg1, Chmp4b, Eif2s2, Ahcy, ENSMUSG00000109877, 4930405A21Rik, Zfp335os,
Zbtb10, Rbis, Mtfr1, Noct, Siah2, 4931440P22Rik, Ppm1l, Ltap1, Ubap2l, Cers2, ENSMUSG00000093424, Prkab2, Bcas2, Prpf38b, Ostc, Lrrc40, Gm43362, Nbn, Zfp292, Slc25a51, Tmem245, Ecpas, Mtap, Mysm1, ENSMUSG00000086251,
Coa7, Nasp, Elovl1, Foxj3, Lsm10, Ppp1r8, Dnajc16, Pgd, Camta1, Dnajc11, Nup42, Agap3, Tmem214, Tbc1d14, Hnrnpd, Pigg, Gm43081, Dynll1, ENSMUSG00000086368, Denr, Rcc1l, B230377A18Rik, Dnaaf5, ENSMUSG00000086873, Ints15,
Gm42501, Nrf1, Zc3hav1l, Polr1a, Ptcd3, Rbsn, Foxp1, Ppp4r2, Itpr1, Grcc10, Rnu7, Atf7ip, Gm44140, Recql, Golt1b, Mrps35, Klhl42, Zfp28, Gm20715, Gm44589, Ppp5c, Fbxo46, Pih1d1, Aldh16a1, Asb7,
Lins1, Sec11a, 2900076A07Rik, 3110040N11Rik, Gm45845, Gm45016, Tlnrd1, Mrpl48, Fchsd2, Knop1, Iqck, Kctd13, Fbxl19, Ckap2, Tti2, Gtf2e2, ENSMUSG00000049476, Cenpu, Zfp866, Calr3, 1700030K09Rik, 4921524J17Rik, 1700051O22Rik, Heatr3, ENSMUSG00000055968,
Mir7071, Gm6658, Mt1, Psme3ip1, Rspry1, Psmd7, Sprtn, Fam76b, Gm48853, Npat, Atm, Myo9a, Senp8, Trip4, Tmed3, Atr, 1700065D16Rik, Nck1, Gpx1, Prkar2a, Cdc25a, Gpd1l, Oxsr1, Acvr2b, Wdr48,
Gm2449, Ano10, Htatsf1, Irak1, Mir718, Mir5132, Ribc1, Smc1a, Tcea1, ENSMUSG00000097797, Mybl1, Cspp1, Cnot9, Usp37, Hdlbp, Septin2, Sept2, Srgap2, Fam72a, Prdx6, Adss2, Rmnd1, Dcph1, Tnfaip3, Nus1,
Anapc16, Ascc1, Ncln, Uqcc6, Tdg, Tmpo, Cep83, Cep83os, Krr1, Atp23, Mars1, ENSMUSG00000040195, Hnrnph1, Jade2, Ube2b, Gm12204, Mink1, Slc46a1, Tada2a, ENSMUSG00000098925, ENSMUSG00000105115, Mrpl45, Dusp3, Cfap97d1, Ubtf,
Taco1, ENSMUSG00000085255, Gga3, Mrps7, Cpsf3, ENSMUSG00000062352, Strn3, Ppp2r3c, Pnn, Hif1a, Tmed10, Gm47819, Foxn3, Golga5, Lyset, Moap1, Ddx24, Glrx5, ENSMUSG00000113722, Ccdc85c, Cdc42bpb, Snrnp48, Ptpdc1, Erap1, Arrdc3,
ENSMUSG00000089827, Jmy, Vdac2, Tasor, Dcaf11, ENSMUSG00000053588, Sacs, Tpt1, Gm4285, Mycbp2, Dock9, Rai14, 4930556M19Rik, Rrm2b, Mtss1, ENSMUSG00000097493, Rbfox2, ENSMUSG00000105167, Pmm1, Ttll12, Slc38a2, Nckap5l, Smarcd1, Prodh, Hira,
Mrpl40, Eif2b5, Tmem41a, Fyttd1, Atp6v1a, Cd47, Nit2, ENSMUSG00000097876, T2, Tsc2, Nthl1, Cramp1, Ift140, Phf1, Uqcc2, Nudt3, Gm49741, Pim1, Cd320, Slc39a7, Rxrb, Gm20427, Mrps18b, Ppp1r10, Mea1,
Klhdc3, Tbc1d5, Rpl36, Cebpzos, Mettl4, 2700099C18Rik, Iws1, Nars1, Sec11c, Afg3l2, Gm16312, Slc29a2, Ccdc85b, Dtx4, Zng1, Noc3l, Sorbs1, Taf5, Pdcd4, Acsl5, Golga2, Swi5, Gapvd1, Cntrl, Ttll11,
Gpd2, ENSMUSG00000054181, Mettl5, ENSMUSG00000085735, Ptpmt1, Celf1, Slc39a13, Trim44, Hipk3, Nop10, Pdia3, Catsper2, Usp8, Ubox5, Fastkd5, Ralgapa2, H13, Dhx35, Mrgbp, Dido1, Rtel1, Fabp5, Hps3, Abhd18, 5031434O11Rik,
Gm38200, Setd7, Smg5, Mtx1, Slc50a1, Il6ra, Gm42809, Dennd4b, Gabpb2, Gm16740, H2ac21, H2ac20, Gm15444, ENSMUSG00000106431, Chd1l, Gm43075, Pla2g12a, Spata1, Gng5, Zranb2, ENSMUSG00000105834, Tmem68, Tgs1, Wwp1, Slc35a1,
Smu1, Nol6, Polr1e, Epb41l4b, Prpf4, Cdc26, Tle1, C630043F03Rik, Rps6, Usp1, Efcab14, Mfsd2a, ENSMUSG00000086443, Nudc, Srsf10, Miip, Fv1, Cdk5, Galnt11, ENSMUSG00000054116, Tada2b, Cfap184, Cpeb2, Guf1, ENSMUSG00000107291,
Srd5a3, Clock, Gm7467, Ankrd17, G3bp2, Mphosph9, Mtrfr, Gtf2h3, Eif2b1, Mrm2, Nudt1, Chst12, Lfng, Gm43703, Ap5z1, Kdelr2, Gm20635, Pomp, Gm15408, Repin1, Gm44965, Gfpt1, Setd5, Brpf1, Gm43935,
Tamm41, Bcat1, Rpl28, Opa3, 1700020L13Rik, Wdr62, Ppfia3, Mtag2, Adamts17, Sema4b, Mesd, Gm49493, Nars2, C230038L03Rik, Gm21974, Vkorc1, Phrf1, Hgsnat, Rab11fip1, Snord13, Atp13a1, Borcs8, Rfxank, ENSMUSG00000079033, ENSMUSG00000080058,
Arrdc2, Gm37352, D8Ertd738e, Tnpo2, Cnot1, 4930513N10Rik, Matcap1, ENSMUSG00000110611, Ddx19a, Usp10, ENSMUSG00000092329, Ankrd11, Carm1, Dpy19l1, Gm47772, Zfp202, Atp5mg, Poglut3, Hmg20a, Peak1, Map2k5, Mtfmt, Ice2, Mindy2, Nedd4,
Dipk2a, 4930520O04Rik, Pdha1, Kansl3, Tex30, Mars2, Bmpr2, Acsl3, Utp14b, Thap4, Atg4b, Bcl2, Ccnt2, 2900009J06Rik, Nucks1, Ppp1r12b, Ier5, Tor1aip2, Dcaf8, Hint3, Cd164, Eif4ebp2, Ctnna3, Smarcb1, Rrp1,
Hacl2, Sgta, Tle6, Gnptab, Rxylt1, Ddit3, ENSMUSG00000092384, LOC139637967, Gm31793, Ugp2, Sptbn1, Pank3, Skp1, Rnf187, Guk1, Mapk7, Plscr3, Ctdnep1, ENSMUSG00000105100, Ywhae, Mir7653, Mir193a, Tubd1, Rps6kb1, Lrrc59,
Psmb3, Nsf, Ddx5, Kpna2, Tsen54, Snhg20, ENSMUSG00000088529, Mir6516, Syngr2, Gm20708, Smc6, Gen1, Immp2l, Fkbp3, Nin, L3hypdh, Irf2bpl, Slc25a29, Mir345, Coa8, Bag5, Riok1, Cage1, Sirt5, Grk6,
Tmed9, Zfp367, Gm47513, Mterf3, Rasa1, Enc1, Mccc2, Adamts6, Ercc8, Ndufaf2, Dennd6a, Dph3, Oxnad1, Ncoa4, Ero1a, Micu2, ENSMUSG00000097303, Fdft1, R3hcc1, Gtf2f2, Obi1, Peg13, Ly6e, Gm16576, Rpl3,
Plxnb2, Lmbr1l, Ubald1, 2610318N02Rik, Mir130b, Mir301b, Parl, Dnajb11, Tbccd1, Gbe1, Urb1, Pigp, Ttc3, Stub1, Nme4, Btbd9, Gm50240, Bag6, Vars2, Trip10, Spast, Cebpz, Ndufaf7, Slc25a46, ENSMUSG00000092124,
ENSMUSG00000088689, Gm23119, Dpp3, Znrd2, Gm50387, Ganab, Fxn, Arl3, Sfxn2, Xpnpep1, Mxi1, Tbc1d13, St6galnac4, Mrrf, Rbm18, Golga1, Qtman, Cers6, Hat1, Mtch2, Ext2, Rmdn3, Dusp2, Zfp661, Tasp1,
Ndufaf5, Esf1, E2f1, Mmp24os1, Ctnnbl1, Ctsa, Mbnl1, Mfsd1, Lrba, Pmf1, Rsbn1, Dnttip2, Usp53, Rpf1, Rab2a, Pnrc1, Dnaja1, Mir207, Tdrd7, Cdkn2a, Alg6, Dhcr24, Eri3, Mycbp, Stk40,
Epb41, Stx12, Gm13033, Cep85, Mtor, H6pd, Park7, Acot7, Ctbp1, Mxd4, Smim14, Gm43552, ENSMUSG00000107195, Atp10d, Ociad1, Golga3, ENSMUSG00000086247, 2900026A02Rik, Spring1, Rnft2, Sh2b3, Vps29, Rad9b, Bri3bp, Aacs,
Tpst1, Baz1b, Srrt, Psmg3, Gm26938, Spdye4b, Rbak, Slc25a13, St7, ENSMUSG00000098567, ENSMUSG00000098874, Rny1, Mogs, Alms1, Chchd6, Nup210, Gabarapl1, ENSMUSG00000097675, ENSMUSG00000105415, Pyroxd1, Rdh13, Bbc3, Fosb, Arhgef1, Kctd15,
Ccne1, Zfp715, Josd2, Gm45619, Gtf2h1, Hps5, Snrpa1, Zfp710, Ramac, Pcf11, Emsy, Pgap2, Gm39090, 2310057M21Rik, Bnip3, Rnh1, Gm10060, Cdkn2aip, Ap1m1, Lsm6, Mmaa, ENSMUSG00000097174, Brme1, Cc2d1a, Ciapin1,
Coq9, B3gnt9, Cenpt, Dhodh, Gm32856, Eif3g, Dnmt1, Raver1, ENSMUSG00000086016, ENSMUSG00000111497, Swsap1, St3gal4, 4930581F22Rik, Srpra, Foxred1, Vps11, Idh3a, Fem1b, ENSMUSG00000094201, 2300009A05Rik, Gm16759, Dcaf1, Xylb, Rpl10, Pbdc1
